ADP transport (GO:0015866)
Mus musculus, miEAA, GO Annotations indirect mature

microRNAs (13):
mmu-miR-339-5p, mmu-miR-741-3p, mmu-miR-1839-5p, mmu-let-7b-5p, mmu-miR-10b-5p, mmu-miR-24-3p, mmu-miR-1912-3p, mmu-miR-298-5p, mmu-miR-3095-3p, mmu-miR-10a-5p, mmu-miR-340-5p, mmu-miR-1199-5p, mmu-miR-709
